Phenotype: elongated neck
Species: Mus musculus
Database: Mouse Genome Informatics, Mammalian Phenotype annotations of single-gene genotypes
Description: increased length of the neck
Identifier: MP:0012720
Synonyms: extended neck region; increased neck length
Parent terms: is a abnormal neck morphology

Genes whose perturbation gives this phenotype (2):
- Mbd4 (methyl-CpG binding domain protein 4): Mbd4/Ift122<tm1Abc>/Mbd4/Ift122<tm1Abc> PMID:19000668
- Ift122 (intraflagellar transport 122): Mbd4/Ift122<tm1Abc>/Mbd4/Ift122<tm1Abc> PMID:19000668
